# thioredoxin-dependent peroxiredoxin activity

Organism: Aspergillus nidulans FGSC A4
Source: Gene Ontology annotations
Aspect: molecular function
Evidence codes: EXP inferred from experiment; IEA electronic annotation

Catalysis of the reaction: [thioredoxin]-dithiol + a hydroperoxide = [thioredoxin]-disulfide + an alcohol + H2O.

Genes annotated directly (1):
- prxA: enables, EXP PMID:17631497; IEA

Genes annotated directly: enables, IEA (4):
ANIA_02846, ANIA_03687, ANIA_04301, ANIA_08080

Identifier: GO:0140824
Parent terms: is a peroxiredoxin activity
